Gene set: TG(18:1(11Z)/18:1(11Z)/20:4(8Z,11Z,14Z,17Z))
Species: Homo sapiens
Database: Harmonizome dataset HMDB Metabolites of Enzymes
Link: http://www.hmdb.ca/metabolites/HMDB49277
Set type: metabolite
Association: protein-metabolite associations by manual literature curation
Measurement: association by literature curation

Genes (34):
DGAT2, CES1, MOGAT3, LIPA, PLB1, SLC27A1, PNLIPRP1, PNPLA4, APOA4, MOGAT1, APOC3, MTTP, DGAT1, APOA5, LIPC, PNLIP, P4HB, PNPLA3, LIPE, LIPF, LPL, CPT1B, MOGAT2, APOA1, MGLL,
PNLIPRP2, APOB, CPT1A, APOE, CPT2, LIPG, CETP, CD36, CEL
